Organism: Caenorhabditis elegans
Source: Alliance of Genome Resources disease annotations
Evidence codes: IEA electronic annotation

Associated genes (90):
- abt-2 (ABC transporter domain-containing protein): implicated via orthology, IEA based on ABCA1 (Hsa)
- acn-1 (Inactive angiotensin-converting enzyme-related protein): implicated via orthology, IEA based on ACE (Hsa) | marker via orthology, IEA based on ACE (Hsa), Ace (Rno)
- adr-2 (Double-stranded RNA-specific adenosine deaminase adr-2): implicated via orthology, IEA based on ADAR (Hsa)
- air-2 (Aurora/IPL1-related protein kinase 2): marker via orthology, IEA based on AURKA (Hsa)
- C32F10.8 (alanine transaminase): marker via orthology, IEA based on GPT (Hsa), GPT2 (Hsa)
- C53D5.5 (Gamma-glutamyltranspeptidase 1): marker via orthology, IEA based on GGT1 (Hsa)
- clec-224 (C-type lectin domain-containing protein): marker via orthology, IEA based on KLRC1 (Hsa), KLRK1 (Hsa)
- cpt-1 (carnitine O-palmitoyltransferase): marker via orthology, IEA based on CPT1A (Hsa)
- cyd-1 (G1/S-specific cyclin-D): marker via orthology, IEA based on CCND1 (Hsa), CCND2 (Hsa)
- cyp-14A2 (CYtochrome P450 family): implicated via orthology, IEA based on CYP2D6 (Hsa)
- cyp-14A3 (CYtochrome P450 family): implicated via orthology, IEA based on CYP2D6 (Hsa)
- cyp-14A5 (CYtochrome P450 family): implicated via orthology, IEA based on CYP2D6 (Hsa)
- cyp-23A1 (CYtochrome P450 family): implicated via orthology, IEA based on CYP2D6 (Hsa)
- cyp-33A1 (CYtochrome P450 family): implicated via orthology, IEA based on CYP2D6 (Hsa)
- cyp-33B1 (CYtochrome P450 family): implicated via orthology, IEA based on CYP2D6 (Hsa)
- cyp-33C1 (CYtochrome P450 family): implicated via orthology, IEA based on CYP2D6 (Hsa)
- cyp-33C11 (CYtochrome P450 family): implicated via orthology, IEA based on CYP2D6 (Hsa)
- cyp-33C2 (CYtochrome P450 family): implicated via orthology, IEA based on CYP2D6 (Hsa)
- cyp-33C3 (CYtochrome P450 family): implicated via orthology, IEA based on CYP2D6 (Hsa)
- cyp-33C4 (CYtochrome P450 family): implicated via orthology, IEA based on CYP2D6 (Hsa)
- cyp-33C5 (CYtochrome P450 family): implicated via orthology, IEA based on CYP2D6 (Hsa)
- cyp-33C6 (CYtochrome P450 family): implicated via orthology, IEA based on CYP2D6 (Hsa)
- cyp-33C7 (CYtochrome P450 family): implicated via orthology, IEA based on CYP2D6 (Hsa)
- cyp-33C8 (CYtochrome P450 family): implicated via orthology, IEA based on CYP2D6 (Hsa)
- cyp-33C9 (CYtochrome P450 family): implicated via orthology, IEA based on CYP2D6 (Hsa)
- cyp-33D1 (CYtochrome P450 family): implicated via orthology, IEA based on CYP2D6 (Hsa)
- cyp-33D3 (CYtochrome P450 family): implicated via orthology, IEA based on CYP2D6 (Hsa)
- cyp-33E1 (CYtochrome P450 family): implicated via orthology, IEA based on CYP2D6 (Hsa)
- cyp-33E2 (CYtochrome P450 family): implicated via orthology, IEA based on CYP2D6 (Hsa)
- cyp-34A1 (CYtochrome P450 family): implicated via orthology, IEA based on CYP2D6 (Hsa)
- cyp-34A10 (CYtochrome P450 family): implicated via orthology, IEA based on CYP2D6 (Hsa)
- cyp-34A2 (CYtochrome P450 family): implicated via orthology, IEA based on CYP2D6 (Hsa)
- cyp-34A5 (CYtochrome P450 family): implicated via orthology, IEA based on CYP2D6 (Hsa)
- cyp-34A6 (CYtochrome P450 family): implicated via orthology, IEA based on CYP2D6 (Hsa)
- cyp-34A7 (CYtochrome P450 family): implicated via orthology, IEA based on CYP2D6 (Hsa)
- cyp-34A8 (CYtochrome P450 family): implicated via orthology, IEA based on CYP2D6 (Hsa)
- cyp-34A9 (CYtochrome P450 family): implicated via orthology, IEA based on CYP2D6 (Hsa)
- cyp-35A1 (CYtochrome P450 family): implicated via orthology, IEA based on CYP2D6 (Hsa)
- cyp-35A2 (CYtochrome P450 family): implicated via orthology, IEA based on CYP2D6 (Hsa)
- cyp-35A3 (CYtochrome P450 family): implicated via orthology, IEA based on CYP2D6 (Hsa)
- cyp-35A4 (CYtochrome P450 family): implicated via orthology, IEA based on CYP2D6 (Hsa)
- cyp-35A5 (CYtochrome P450 family): implicated via orthology, IEA based on CYP2D6 (Hsa)
- cyp-35B1 (CYtochrome P450 family): implicated via orthology, IEA based on CYP2D6 (Hsa)
- cyp-35B2 (CYtochrome P450 family): implicated via orthology, IEA based on CYP2D6 (Hsa)
- cyp-35B3 (CYtochrome P450 family): implicated via orthology, IEA based on CYP2D6 (Hsa)
- cyp-35C1 (CYtochrome P450 family): implicated via orthology, IEA based on CYP2D6 (Hsa)
- cyp-35D1 (putative cytochrome P450 cyp-35D1): implicated via orthology, IEA based on CYP2D6 (Hsa)
- cyp-36A1 (putative cytochrome P450 CYP36A1): implicated via orthology, IEA based on CYP2D6 (Hsa)
- cyp-44A1 (putative cytochrome P450 CYP44): implicated via orthology, IEA based on CYP27B1 (Hsa)
- dach-1 (CYtochrome P450 family): implicated via orthology, IEA based on CYP2D6 (Hsa)
- daf-12 (Nuclear hormone receptor HR3;Nuclear hormone receptor family member daf-12): implicated via orthology, IEA based on VDR (Hsa)
- F46A8.3 (Galectin): marker via orthology, IEA based on LGALS3 (Hsa)
- F49F1.11 (Galectin): marker via orthology, IEA based on LGALS3 (Hsa)
- F49F1.18 (Galectin): marker via orthology, IEA based on LGALS3 (Hsa)
- F49F1.9 (Galectin): marker via orthology, IEA based on LGALS3 (Hsa)
- gldi-2 (EGF-like domain-containing protein): implicated via orthology, IEA based on LDLR (Hsa)
- gst-10 (Glutathione S-transferase P 10;glutathione transferase): implicated via orthology, IEA based on GSTM1 (Hsa)
- gst-23 (Glutathione S-transferase): implicated via orthology, IEA based on GSTM1 (Hsa)
- H14N18.4 (Gamma-glutamyltranspeptidase 1): marker via orthology, IEA based on GGT1 (Hsa)
- hap-1 (Inosine triphosphate pyrophosphatase): implicated via orthology, IEA based on ITPA (Hsa)
- lec-10 (Galectin): marker via orthology, IEA based on LGALS3 (Hsa)
- lec-6 (Galectin): marker via orthology, IEA based on LGALS3 (Hsa)
- lec-7 (putative galaptin lec-7): marker via orthology, IEA based on LGALS3 (Hsa)
- lec-8 (putative galaptin lec-8): marker via orthology, IEA based on LGALS3 (Hsa)
- lec-9 (Galectin): marker via orthology, IEA based on LGALS3 (Hsa)
- mod-5 (Transporter): implicated via orthology, IEA based on SLC6A4 (Hsa)
- nhr-2 (Nuclear hormone receptor family member nhr-2): marker via orthology, IEA based on PPARA (Hsa)
- nhr-48 (Nuclear hormone receptor family member nhr-48;Nuclear receptor domain-containing protein): implicated via orthology, IEA based on VDR (Hsa)
- pgp-1 (Multidrug resistance protein pgp-1): implicated via orthology, IEA based on ABCB11 (Hsa); IEA based on ABCB1 (Hsa), ABCB11 (Hsa)
- pgp-12 (P-GlycoProtein related): implicated via orthology, IEA based on ABCB1 (Hsa), ABCB11 (Hsa); IEA based on ABCB11 (Hsa)
- pgp-14 (P-glycoprotein 14): implicated via orthology, IEA based on ABCB11 (Hsa); IEA based on ABCB1 (Hsa), ABCB11 (Hsa)
- pgp-2 (ABC-type xenobiotic transporter): implicated via orthology, IEA based on ABCB1 (Hsa)
- pgp-3 (Multidrug resistance protein pgp-3): implicated via orthology, IEA based on ABCB11 (Hsa); IEA based on ABCB1 (Hsa), ABCB11 (Hsa)
- pgp-4 (P-GlycoProtein related): implicated via orthology, IEA based on ABCB1 (Hsa), ABCB11 (Hsa); IEA based on ABCB11 (Hsa)
- pgp-5 (P-GlycoProtein related): implicated via orthology, IEA based on ABCB1 (Hsa)
- pgp-6 (P-GlycoProtein related): implicated via orthology, IEA based on ABCB11 (Hsa); IEA based on ABCB1 (Hsa), ABCB11 (Hsa)
- pgp-7 (P-GlycoProtein related): implicated via orthology, IEA based on ABCB1 (Hsa), ABCB11 (Hsa); IEA based on ABCB11 (Hsa)
- pgp-8 (P-GlycoProtein related): implicated via orthology, IEA based on ABCB11 (Hsa); IEA based on ABCB1 (Hsa), ABCB11 (Hsa)
- pgp-9 (P-GlycoProtein related): implicated via orthology, IEA based on ABCB11 (Hsa); IEA based on ABCB1 (Hsa), ABCB11 (Hsa)
- rege-1 (Endoribonuclease rege-1): marker via orthology, IEA based on ZC3H12A (Hsa)
- sahd-1 (Deoxynucleoside triphosphate triphosphohydrolase sahd-1): implicated via orthology, IEA based on SAMHD1 (Hsa)
- sma-4 (Dwarfin sma-4;MH2 domain-containing protein): marker via orthology, IEA based on SMAD4 (Hsa)
- smf-1 (NRAMP-like transporter smf-1): implicated via orthology, IEA based on SLC11A1 (Hsa)
- smf-2 (NRAMP-like transporter smf-2): implicated via orthology, IEA based on SLC11A1 (Hsa)
- smf-3 (NRAMP-like transporter smf-3): implicated via orthology, IEA based on SLC11A1 (Hsa)
- sta-1 (Signal transducer and activator of transcription 1): marker via orthology, IEA based on STAT1 (Hsa), STAT2 (Hsa); IEA based on STAT3 (Hsa)
- T03D8.6 (Gamma-glutamyltransferase;Gamma-glutamyltranspeptidase 1): marker via orthology, IEA based on GGT1 (Hsa)
- trt-1 (Telomerase reverse transcriptase): marker via orthology, IEA based on TERT (Hsa)
- W03F9.4 (Choline/carnitine acyltransferase domain-containing protein): marker via orthology, IEA based on CPT1A (Hsa)
- Y7A9A.1 (Gamma-glutamyltranspeptidase 1): marker via orthology, IEA based on GGT1 (Hsa)

Disease: hepatitis C
A viral hepatitis that results in inflammation located in liver, has material basis in hepatitis C virus (Hepacivirus hominis), which is transmitted by blood from an infected person enters the body of an uninfected person. The infection has symptom fever, has symptom fatigue, has symptom loss of appetite, has symptom nausea, has symptom vomiting, has symptom abdominal pain, has symptom clay-colored bowel movements, has symptom joint pain, and has symptom jaundice.
Identifier: DOID:1883
Synonyms: hepatitis C infection; hepatitis nonA nonB; NANBH; parenterally transmitted non A, non B hepatitis; parenterally-transmitted viral hepatitis, non-A, non-B; PT-NANBH
Parent terms: is a Human Viral Hepatitis; is a Flaviviridae Infections
